GO term: mitochondrial FAD transmembrane transport
Species: Mus musculus
Database: Gene Ontology annotations
Description: The process in which FAD is transported across a mitochondrial membrane, into or out of the mitochondrion.
Identifier: GO:1990548
Parent terms: is a FAD transmembrane transport
Aspect: biological process
Evidence codes: IEA electronic annotation; IMP mutant phenotype; ISO sequence orthology; ISS sequence or structural similarity

Genes annotated directly (1):
- Slc25a32 (solute carrier family 25, member 32): involved in, IMP PMID:35727412; ISS; IEA; ISO
